D-glyceric aciduria
Caenorhabditis elegans, Alliance of Genome Resources disease annotations

An inherited metabolic disorder characterized by impaired serine and fructose metabolism resulting in elevated excretion of D-glyceric acid that has material basis in homozygous or compound heterozygous mutation in the GLYCTK gene on chromosome 3p21.2.

Identifier: DOID:0111626
Synonyms: deficiency of glycerate kinase; D-glycerate kinase deficiency; D-Glyceric Acidemia; D-Glycericacidemia; glycerate kinase deficiency; GLYCTK-RELATED CONDITION
Parent terms: is a autosomal recessive disease; is a carbohydrate metabolic disorder
Evidence codes: IEA electronic annotation

Associated genes (1):
- C13B9.2 (glycerate kinase type-2 family protein): implicated via orthology, IEA based on GLYCTK (Hsa)
